Organism: Mus musculus
Source: MSigDB 2026.2.Mm, GO biological process

Members (5):
Nf2 Ywhab Lats2 Stk3 Cdhr2

Set: GOBP_NEGATIVE_REGULATION_OF_CELL_GROWTH_INVOLVED_IN_CONTACT_INHIBITION
negative regulation of cell growth involved in contact inhibition
Exact source: GO:0060243
